Organism: Saccharomyces cerevisiae S288C
Source: Saccharomyces Genome Database phenotype annotations

Genes whose perturbation gives this phenotype (1):
- HOG1 (mitogen-activated protein kinase HOG1): null, classical genetics, 80-100% viability after a few hours of osmostress, but only 50% survival after 24 hrs PMID:19447106

Phenotype: viability: decreased (sodium chloride)
Parent terms: is a viability: decreased
